NONHSAG043225
Homo sapiens, miEAA, NPInter mature

microRNAs (9):
hsa-miR-136-3p, hsa-miR-223-3p, hsa-miR-328-3p, hsa-miR-331-3p, hsa-miR-339-5p, hsa-miR-489-3p, hsa-miR-520a-5p, hsa-miR-520e-3p, hsa-miR-542-3p
